tetrapyrrole binding
Mus musculus, Gene Ontology annotations

Binding to a tetrapyrrole, a compound containing four pyrrole nuclei variously substituted and linked to each other through carbons at the alpha position.

Identifier: GO:0046906
Parent terms: is a binding
Child terms with annotated genes: heme binding (183); cobalamin binding (6)
Aspect: molecular function
Evidence codes: IDA direct assay; IEA electronic annotation; ISO sequence orthology; ISS sequence or structural similarity

Genes annotated directly (2):
- Fech (ferrochelatase): enables, IDA PMID:14981080; IDA PMID:15496139; IDA PMID:16503645
- Abcb6 (ATP-binding cassette, sub-family B member 6): enables, ISS; IEA; ISO

Further genes annotated to more specific terms (187):
Cyp2u1, Hbq1a, Cyp3a41a, Suox, Cyba, Cyct, Cyc1, Cyp2c37, Cyp8b1, Nos1, Cyp2c50, Cyp2g1, Cyp26c1, Cyp4a10, Sdhd, Stc2, Cyp51, Cyp2f2, Cycs, Adgb, Cyp2c23, Cyp2c55, Cyp4a32, Nox4, Hrg,
Steap1, Sdhc, Cyp2j5, Cyp2e1, Hmox1, Cyp7b1, Hbb-b1, Cyp2b9, Nos2, Cyp20a1, Cyp2c67, Thap4, Steap4, Cyp46a1, Cyp2c70, Cyp3a25, Cyp11a1, Eif2ak1, Mb, Tdo2, Cyp27b1, Cyp2d9, Cyp2r1, Cyb5b, Cyp2d10,
Mmut, Cyp3a44, Hebp1, Tpo, Cyp24a1, Cyp4f37, Cyp2c39, Hccs, Cyp4b1, Hbb-bh2, Cyp3a11, Cyb5d2, Cyb5r4, Alb, Gucy1a2, Cyp2c68, Cyp4f17, Cyp2j7, Cyp26a1, Cyp4a14, Cyp4f16, Ido1, Cyp4a30b, Tbxas1, Cyp4f15,
Gucy1b1, Cyp4f14, Ptges2, Cat, Pgrmc1, Hebp2, Mpo, Cyp2t4, Slc48a1, Cyp2s1, Cyp2d34, Cyp4v3, Cyp2j8, Rsad1, Cyp4a12b, Ptgs2, Mtr, Nox3, Fa2h, Dgcr8, Cyp4a29, Cyp2w1, mt-Co1, Cyp2j12, Ambp,
Cyp2c38, Gucy1a1, Cyp2a4, Cyp2c69, Cyp2a5, Cyp2b10, Duox1, Cyp1a2, Cyp19a1, Cyp2d11, Ptgis, Cyp2a22, Cyp2j6, Ido2, Cyb5a, Cyb561d2, Cyp1b1, Kcnh7, Hbb-y, Hbb-b2, Hpx, Cyp2c29, Nr1d1, Cyp3a57, Cyp17a1,
Tcn2, Hba-a1, Jak2, Pxdn, Cybb, Duox2, Cyp4f18, Lpo, Cyp2j13, Src, Cyp11b1, Cyp4f40, Gucy1b2, Epx, Cyp3a16, Flvcr2, Cyp2c66, Steap3, Cyp4x1, Ngb, Ptgs1, Cyp39a1, Hmox2, Cyp2d26, Cyp4a12a,
Mmab, Cyp2b13, Cygb, Cyp3a59, Cyp7a1, Cyp3a13, Nos3, Cbs, Cyp27a1, Hba-x, Cyp26b1, Cblif, Cyp4f13, Cyp2d40, Cyp2c54, Cyp1a1, Cyp21a1, Cyp2b23, Cyp2a12, Cyp4f39, Cyp2c40, Cyp4a31, Hbq1b, Cyp2d12, Cyp2d22,
Prdx1, Cyp2b19, Cyp2c65, Cyp2j11, Cyp2j9, Pgrmc2, Cd320, Cyp11b2, Flvcr1, Cyp2ab1, Upk3bl, Hbb-bh1
